# beta-mannosidosis

Organism: Homo sapiens
Source: DISEASES (Jensen lab), knowledge channel; confidence from 1 to 5

A lysosomal storage disease that has material basis in deficiency of the beta-A-manosidase enzyme resulting in the disruption of N-linked glycoprotein oligosaccharide catabolism.

Genes annotated directly (1):
- MANBA (mannosidase beta): confidence 5, MedlinePlus

Identifier: DOID:3633
Synonyms: BETA-D-MANNOSIDOSIS; beta-mannosidase deficiencies; beta Mannosidase Deficiency; beta-Mannosidoses; Lysosomal beta A Mannosidosis; Lysosomal beta-Mannosidase Deficiencies
Parent terms: is a lysosomal storage disease; is a Mannosidase Deficiency Diseases
